Set: arrhythmogenic
Species: Homo sapiens
Database: Harmonizome dataset GeneRIF Biological Term Annotations
Set type: biological term
Association: gene-biological term associations from literature-supported statements describing functions of genes
Measurement: association by literature curation

Genes (29):
- CDH2 (cadherin 2)
- DES (desmin)
- PERP (p53 apoptosis effector related to PMP22)
- CTNNA3 (catenin alpha 3)
- PKP2 (plakophilin 2)
- KCNE1 (potassium voltage-gated channel subfamily E regulatory subunit 1)
- DSP (desmoplakin)
- GJA1 (gap junction protein alpha 1)
- KCNH2 (potassium voltage-gated channel subfamily H member 2)
- MAPRE1 (microtubule associated protein RP/EB family member 1)
- UCP2 (uncoupling protein 2)
- ADRB1 (adrenoceptor beta 1)
- PLN (phospholamban)
- DSC2 (desmocollin 2)
- TNNC1 (troponin C1, slow skeletal and cardiac type)
- KCNK3 (potassium two pore domain channel subfamily K member 3)
- ISM2 (isthmin 2)
- TTN (titin)
- RYR2 (ryanodine receptor 2)
- SCN5A (sodium voltage-gated channel alpha subunit 5)
- TMEM43 (transmembrane protein 43)
- LMNA (lamin A/C)
- TP63 (tumor protein p63)
- KCNQ1 (potassium voltage-gated channel subfamily Q member 1)
- ACE (angiotensin I converting enzyme)
- FKBP1B (FKBP prolyl isomerase 1B)
- CTNNB1 (catenin beta 1)
- DSG2 (desmoglein 2)
- JUP (junction plakoglobin)
